Organism: Drosophila melanogaster
Source: Gene Ontology annotations
Aspect: biological process
Evidence codes: IMP mutant phenotype; TAS traceable author statement

Genes annotated directly (3):
- dlg1 (discs large 1): involved in, IMP PMID:19948068
- grk (gurken): involved in, TAS PMID:12747848
- scrib (scribble): involved in, IMP PMID:19948068

GO term: anterior/posterior axis specification, follicular epithelium
Polarization of the follicle cells of an insect ovary along the anterior/posterior axis.
Identifier: GO:0030714
Synonyms: anterior/posterior axis determination, follicular epithelium
Parent terms: is a developmental process involved in reproduction; is a axis specification; is a establishment or maintenance of polarity of follicular epithelium; part of follicle cell of egg chamber development
